Organism: Dictyostelium discoideum
Source: Gene Ontology annotations
Aspect: molecular function
Evidence codes: IBA biological aspect of ancestor; IDA direct assay; IEA electronic annotation

Genes annotated directly (4):
- mre11 (3'-5' exonuclease): enables, IEA
- pms1 (MutL DNA mismatch repair protein): contributes to, IBA
- ai2a: enables, IDA PMID:9210597; IBA
- mlh1 (MutL DNA mismatch repair protein): contributes to, IBA

Genes annotated directly: enables, IBA (6):
DDB_G0274901 ai2b recA DG1080 DDB_G0287551 DDB_G0274965

Further genes annotated to more specific terms (33):
- rad50 (DNA recombination/repair protein)
- DDB_G0284175 (hypothetical protein)
- dnase2 (deoxyribonuclease II)
- mus81
- DDB_G0289407 (deoxyribonuclease II family protein)
- ogg1 (8-oxoguanine DNA-glycosylase)
- DDB_G0270850 (hypothetical protein)
- DDB_G0284507 (hypothetical protein)
- polB (DNA polymerase X family protein)
- DDB_G0284015 (BRCT domain-containing protein)
- ercc4 (DNA excision repair protein 4)
- apeA (hypothetical protein)
- DDB_G0274777 (DEAD/DEAH box helicase domain-containing protein)
- exo1 (5'3'-exonuclease N- and I-domain-containing protein)
- DDB_G0290837 (hypothetical protein)
- DDB_G0270644 (hypothetical protein)
- repG
- DDB_G0284139 (hypothetical protein)
- DDB_G0270958 (hypothetical protein)
- DDB_G0284387 (hypothetical protein)
- DDB_G0284227 (hypothetical protein)
- apnB (hypothetical protein)
- apnA
- DDB_G0289221 (deoxyribonuclease II family protein)
- DDB_G0293866 (hypothetical protein)
- ercc1 (DNA excision repair protein 1)
- DDB_G0295749 (deoxyribonuclease II family protein)
- DDB_G0267616 (hypothetical protein)
- DDB_G0291033 (hypothetical protein)
- DDB_G0281151 (5'3'-exonuclease N- and I-domain-containing protein)
- DDB_G0294290 (xeroderma pigmentosum group G family protein)
- mtmr15 (myotubularin related protein 15)
- DDB_G0270642 (hypothetical protein)

GO term: DNA endonuclease activity
Catalysis of the cleavage of ester linkages within deoxyribonucleic acid by creating internal breaks.
Identifier: GO:0004520
Synonyms: endodeoxyribonuclease activity
Parent terms: is a endonuclease activity; is a DNA nuclease activity
Child terms with annotated genes: single-stranded DNA endonuclease activity (5); DNA-(apurinic or apyrimidinic site) endonuclease activity (7); DNA endonuclease activity, producing 5'-phosphomonoesters (6); DNA endonuclease activity, producing 3'-phosphomonoesters (18); flap endonuclease activity (5)
